PMC2949829-1746-6148-6-44-S1.XLS-IM Vs CTR3-Genes Up-Regulated In IM Treated Animals Compared Versus Control Group 3 CTR3
Homo sapiens, Enrichr library Rummagene signatures

Study: PMC2949829
Set type: gene sets mined from supplementary tables of open-access papers
Resource: https://rummagene.com/

Labelled up (51):
A2M, ANKRD1, CARD14, CCL24, CCN1, CKAP4, CLDN7, CREB3L3, CYP26A1, CYP2C18, CYP2C19, CYP2C9, DCDC2, ECEL1, FADS1, GPC3, GPX3, ITGA9, ITIH4, JAG2, KLKB1, LAMB3, LBP, LGALS4, LRG1,
MICAL2, MIDN, MMP11, MOXD1, MPL, MST1, MST1L, MT1X, MT2A, MX1, MX2, NGEF, OLIG1, PC, PDE3A, PHLDA1, PLA1A, PLA2G7, POLR1H, PTPRD, SCD, SERPINA3, SLC13A5, SPC24, THRSP,
XDH
